Organism: Mus musculus
Source: miEAA, NPInter precursor

microRNAs (5):
- mmu-mir-21a
- mmu-mir-222
- mmu-mir-223
- mmu-mir-27a
- mmu-mir-27b

microRNA set: NONMMUG037077
